Chronic lymphocytic leukemia
Homo sapiens, Enrichr library Rare Diseases GeneRIF Gene Lists

Set type: genes associated with a disease
Resource: https://www.ncbi.nlm.nih.gov/gene/about-generif

Genes (125):
ZAP70 LEF1 TLR7 NOTCH1 BIRC3 SOX11 NFKB1 SLAMF1 AICDA MS4A1 IFNG STAT3 PDCD1 GLI1 IGHV3-21 MTHFR NOTCH2 MDM2 CD44 PIK3CD MYD88 ATM ROR1 LPL CD160
MAPK1 CD274 CD28 CXCR4 CD40LG ITGA4 WNT5A IL21 TNFSF13B PMAIP1 CD14 LTA PPARA POT1 BRAF TNFRSF13B STAT5B MIR155 JAK2 CCL3 CD180 TP63 CRY1 TLR4 TLR9
BCL6 MIR15A BTK MCL1 HCLS1 IRF4 PTEN IL15 BBC3 LYN CXCL8 PLCG2 MIR34A CASP8 CXCL12 CLLU1 FCGR2A TNFAIP3 CD4 DPP4 MTOR IL6 IL17A TLR2 P2RX7
ABCB1 CD200 CD40 BCL2L11 CCND1 BCL2 S1PR1 EZH2 HLA-G CD5 PRKD2 AKT1 TERT IGH TP73 CDKN1A MMP9 SYK FCMR VEGFA DAPK1 HLA-A CD37 TNFSF13 TNF
XRCC1 CTLA4 ANGPT2 MIR16-1 IL4 CDKN1B TCL1A BAX MIR223 CD38 TNFRSF13C IL10 PRKCB SF3B1 NAT2 BCL2L1 FCGR3A DLEU2 RELA FADD TP53 MYC PIK3CA CCND2 XPO1
